GO term: positive regulation of long-chain fatty acid import across plasma membrane
Species: Danio rerio
Database: Gene Ontology annotations
Description: Any process that increases the rate, frequency or extent of plasma membrane long-chain fatty acid transport. Plasma membrane long-chain fatty acid transport is the directed movement of long-chain fatty acids across the plasma membrane. A long-chain fatty acid has an aliphatic tail containing 13 to 22 carbons.
Identifier: GO:0010747
Synonyms: positive regulation of plasma membrane long-chain fatty acid transport
Parent terms: is a regulation of long-chain fatty acid import across plasma membrane; is a positive regulation of transmembrane transport; is a positive regulation of long-chain fatty acid import into cell
Regulates: positively regulates long-chain fatty acid import across plasma membrane
Aspect: biological process
Evidence codes: IBA biological aspect of ancestor

Genes annotated directly (1):
- acsl5 (acyl-CoA synthetase long chain family member 5): involved in, IBA
